Gene list: fosl2
Species: Homo sapiens
Database: Harmonizome dataset GeneRIF Biological Term Annotations
Description: FOS-like antigen 2. The Fos gene family consists of 4 members: FOS, FOSB, FOSL1, and FOSL2. These genes encode leucine zipper proteins that can dimerize with proteins of the JUN family, thereby forming the transcription factor complex AP-1. As such, the FOS proteins have been implicated as regulators of cell proliferation, differentiation, and transformation. [provided by RefSeq, Jul 2014] (NCBI Entrez Gene Database, 2355)
Set type: biological term
Association: gene-biological term associations from literature-supported statements describing functions of genes
Measurement: association by literature curation

Genes (2):
LEP, FOSL2
